Organism: Sus scrofa
Source: Gene Ontology annotations
Aspect: biological process
Evidence codes: IBA biological aspect of ancestor

Genes annotated directly: involved in, IBA (6):
- EXOSC2 (exosome component 2)
- EXOSC3 (exosome component 3)
- EXOSC7 (exosome component 7)
- EXOSC8 (exosome component 8)
- EXOSC9 (exosome component 9)
- ZCCHC7 (zinc finger CCHC-type containing 7)

GO term: TRAMP-dependent tRNA surveillance pathway
A nuclear tRNA surveillance pathway, dependent on the TRAMP exosome adaptor and the nuclear exosome.
Identifier: GO:0071038
Parent terms: is a nuclear RNA surveillance; is a tRNA surveillance
